GO term: inositol hexakisphosphate phosphatase activity
Species: Bos taurus
Database: Gene Ontology annotations
Description: Catalysis of the reaction: myo-inositol hexakisphosphate + H2O = myo-inositol pentakisphosphate + phosphate.
Identifier: GO:0004446
Parent terms: is a inositol phosphate phosphatase activity
Aspect: molecular function
Evidence codes: IBA biological aspect of ancestor

Genes annotated directly (1):
- MINPP1 (multiple inositol-polyphosphate phosphatase 1): enables, IBA
